thiosulfate-cyanide sulfurtransferase activity
Xenopus laevis, Gene Ontology annotations

Catalysis of the reaction: thiosulfate + hydrogen cyanide = thiocyanate + sulfite + 2 H+.

Identifier: GO:0004792
Parent terms: is a sulfurtransferase activity
Aspect: molecular function
Evidence codes: IEA electronic annotation

Genes annotated directly: enables, IEA (4):
- mpst.L (mercaptopyruvate sulfurtransferase L homeolog)
- tst.L (thiosulfate sulfurtransferase L homeolog)
- mpst.S (mercaptopyruvate sulfurtransferase S homeolog)
- tst.S (thiosulfate sulfurtransferase S homeolog)
